Organism: Homo sapiens
Source: miEAA, miRWalk Diseases mature

microRNAs (9):
hsa-miR-155-5p, hsa-miR-15b-5p, hsa-miR-16-5p, hsa-miR-200a-3p, hsa-miR-200b-3p, hsa-miR-206, hsa-miR-21-5p, hsa-miR-22-3p, hsa-miR-429

microRNA set: Pathologic Processes
